Organism: Homo sapiens
Source: GeneSigDB
Tissue: Embryonic Stem Cell
Study organism: Human
Platform: SAGE
Source paper: PMID 18689800, TableS51

Genes (790):
SP2, PRPF6, WWP1, ZNF496, JUNB, ELL2, ZNF143, DDB2, NR2F6, SREBF1, TRIP4, MSX1, DUSP3, PPP1R8, TARDBP, NCOA1, ACTR1B, PARD3, KRAS, CHAF1A, IVNS1ABP, STAT3, CNBP, DUSP22, CENPF,
GABPA, CNN1, PITX2, IFRD1, TCF7L2, MYD88, CRTC1, POU2F1, PTPN1, DAXX, SKIL, NOTCH3, PRKAR2A, ZBTB7A, SOX2, SERTAD1, VPS72, MAP2K1, PDLIM1, RNF14, ZNF384, SIN3A, HMGB2, ATP2B4, SUPT5H,
TAF15, SAP18, JMJD1C, BAZ2A, TCF7, POLR2J, SNAPC5, MRTFB, JAZF1, NCAM1, PAWR, ILK, MED12, SAFB, CAV1, YAP1, TCEA1, MACF1, CARM1, NRIP1, NFAT5, JUND, BRF2, SATB1, ILF3,
GJA1, GRN, GSK3B, HMGB1, FUBP1, PAX3, ACVR1B, IFNAR1, SMARCA5, RARG, HDAC9, PPP4C, CBX1, CALR, PER1, PPIE, CCND2, PPP3CA, TCEA2, CDK9, ANP32A, TRAF3, NFE2L1, PAK2, ETS2,
PTEN, ZNF263, ELOC, SMAD2, CHD3, ESRRA, LMCD1, PREB, SMARCC1, RSF1, GLI2, RNF6, GTF3C5, EPC1, SKI, PATZ1, RHOB, ERBIN, ENO1, NCOA4, SOX9, TAGLN, BTF3, E2F3, MED28,
TGFB1, SMAD4, PSMC5, AKAP13, SUPT4H1, SET, SART3, ADM, CDKN1C, PML, FGFR1, RUVBL1, ZNF254, NAB2, ZBTB4, PEG10, TCFL5, CDKN1B, CBFB, ELOA, PRKCI, SNAPC3, XIST, ADORA2A, TCF3,
RBX1, ZNF274, CCNA2, FOS, SMARCD3, TXNIP, NFYC, BCL9L, MDM2, TFCP2, SOX12, NRIP2, CDK2, MIF, CDK3, CBX5, ECT2, VDR, MTPN, ELK3, PA2G4, HDAC3, GAS6, TGIF2, NR1H2,
SUZ12, SLC2A4RG, NFYA, MAPK3, RGS12, NCOR1, MAPK1, PARP1, ACVR2A, ELL, TAF6L, TRIM27, TOPORS, LYN, PQBP1, DEDD, DHX9, ZNF423, XRCC6, PRKDC, MYBBP1A, CTDSP1, IRAK1, PIAS3, EGR1,
RXRB, GNA12, SALL2, MCM5, MEF2A, MZF1, TAF1, CSNK1E, TIMELESS, FOXM1, SLC19A2, CHD1, ATRX, TARBP2, UCP2, NDN, GTF3C4, NSD1, CASK, YBX1, POLR2L, CDK8, ALYREF, UBA52, PPP5C,
WWTR1, YWHAQ, FOXP4, RAP1A, LHCGR, TCF4, ZBTB14, DAP3, TEAD1, RBBP8, MEF2B, ZBTB18, GTF3C1, PRDM2, NR2F1, CDC42, STAT1, SQSTM1, PHF5A, TNFSF10, MYEF2, TCF12, DNMT1, SPHK2, TBX3,
IGFBP3, HMGN2, CAMKK2, MAP3K1, SUPT3H, LBH, CTBP2, FOXK2, APBA2, DUSP4, ACTB, PLK2, SMURF1, TMF1, IGFBP5, PPM1D, SALL1, RELA, RBM39, ELP3, NME2, E2F1, HIRA, HMGA1, VRK1,
CUL4A, GTF2F1, PRKAR1A, HRAS, NFX1, TCF19, CCNT2, TFDP2, IGF2, MAX, ATF4, NFKBIA, CREBL2, RAC1, ELOB, CTDSP2, TRIM24, APBB1, PSMC3, MBD3, BCL10, SEC61A1, EID1, PBX1, SIRT2,
YBX3, DKK3, CEBPB, STAG2, RO60, EDF1, MAP4K4, SNAPC4, AP2A2, MDM4, BTG2, CTBP1, ELP1, EPN2, ID2, LRCH4, PABPN1, MPG, SP1, FRAT1, EIF2S1, MED4, HTATIP2, SOX10, GTF3C3,
WIPF1, NCOA3, FZD2, TRIM28, HDAC10, YWHAH, DDX54, RIPK2, PURB, TXN, RHOC, HLTF, HSP90B1, GTF2I, SH3BP2, CHD2, GRB10, UPF1, SMARCE1, EIF4G2, EWSR1, GRIP1, TGFBR1, DMTF1, EZH2,
TOP2A, YWHAZ, CREM, BCR, PRDX1, LITAF, COPS5, NCOA5, APLP2, NME1, VPS39, TFG, MAFF, JARID2, CNOT7, NCOA2, TSG101, SMARCC2, MEIS2, NEK6, ATF5, TCF7L1, NRG1, PDPK1, ERCC2,
GTF2F2, TAF1B, HSBP1, SOCS3, RAF1, BTG1, PSMD14, MEN1, PDCD4, POLR2C, ADRA2A, PYCARD, FKBP1A, TBL1XR1, ASXL1, ERF, MXI1, BRD8, SF1, DDX5, TNFRSF1A, ZNF76, SFRP1, SUMO1, TEAD2,
ARHGAP35, PEBP1, DRAP1, TP53BP2, DLL1, RRN3, CITED2, FUBP3, TLE1, NOTCH1, BCLAF1, SUMO3, VEGFA, CDKN1A, TRIP13, TCOF1, MYCN, TP53, APBB2, NELFE, TIAM1, RAPGEF1, NCOR2, RALBP1, POLR2I,
TAF3, MCRS1, FN1, ILF2, HGS, IKBKB, HDAC1, MAPKAPK2, XAB2, RASA1, MNAT1, IL2RA, TRIM38, LGALS1, SLC3A1, CTNNB1, SSRP1, NR6A1, CCNB1, PHB1, CDR2, BIRC2, E2F5, RARA, TDG,
FZD6, KLF5, NRAS, PAX6, ZNF367, RBM14, MCM7, TIAL1, NR2F2, GTF2B, GSTP1, RXRA, PIAS4, SP3, SHC1, ITGAV, NOLC1, MSX2, CDC25B, ID4, LEPR, NFE2L2, PSMD9, VAPA, NAP1L1,
KLF7, CREBBP, IQGAP1, FHIT, NKRF, NOTCH2, PTMA, PRDM4, FADD, SALL4, JUP, RBBP7, TRIM16, ZNF281, CCNDBP1, PMF1, RING1, PPP2R5C, GTF2A1, NFKBIB, PDGFA, BMPR2, KMT2A, MAPK14, MEF2D,
SNRPC, GRB2, LIMD1, TRAPPC2, SIX5, ITGB1, BASP1, CIAO1, NCOA6, VPS4B, CTNNBIP1, FOSB, CEBPZ, ZNF224, MAPKAPK3, CUL1, MAGED1, KLF6, NR1D2, FZD7, ATF2, UBE2I, ARID4B, GTF3C2, SOX21,
DDB1, POLR2G, SLC20A1, ZNF146, STAT5B, TOPBP1, CAVIN1, PFN1, KAT6B, DNTTIP1, CTDSPL, CAMK2D, DYRK1B, APLP1, PDCD11, STK4, KAT6A, ETF1, POLR3H, SSB, GTF2A2, CDCA4, AKT1, SMAD1, CRABP2,
RFXANK, LMNA, TBPL1, PCGF2, ATXN3, STRAP, ABL1, MNT, MAP2K7, POLR2B, MBD1, DEK, SUPT16H, RAC3, HDAC5, TAF9, F2R, NSMCE3, TSC22D3, ARID3A, PKNOX1, COP1, CXCL12, AFF1, POMC,
BTAF1, CRKL, TFAP4, MXD4, CREB3L4, FOXP1, ETV1, ARNT2, TP53BP1, SMURF2, BCKDHA, THOC1, RPL7A, NFKB2, POLRMT, TLE3, KHDRBS3, SYNJ2BP, GRK2, PRKAR2B, DIXDC1, SUV39H1, CDK7, TRIM13, EEF1D,
ZBTB10, SAR1A, LRRFIP2, PTBP1, ETS1, MTF1, TSC2, JUN, UBP1, CASP3, TCF20, ITGA5, ZNF589, YY1, BTRC, SMARCD1, MTA1, PHF12, RPL6, PRMT2, GTF2H4, TXNRD1, POLR1C, BRD7, ZMYND11,
CCNK, AEBP2, FLII, HIF1A, PODXL, DR1, ATM, HES1, LEP, PTGES2, FOXA2, FOXD3, GLMN, MBD2, PTMS, VHL, SPEN, KLF16, DNAJB6, RNPS1, NAB1, TRRAP, MAPK8IP1, CDC5L, PIN1,
MAP2K5, ING1, GNAQ, POLR2F, PYGO2, STAT6, SUFU, HOXA2, MYBL2, TLE5, GABPB2, DUSP1, STAT2, MAPK7, SMAD3, SMAD5, PRKCA, ERBB2, PEA15, ZNF24, ITGA6, MAP3K2, SREBF2, PKN1, ZNF148,
INHBE, APEX1, TCERG1, SRA1, FZD3, INPPL1, DNAJA3, TFDP1, MYCBP2, CCND1, GLI3, BMP7, APP, ID3, RHOA, SIN3B, TOP1, PXN, PPARD, CD44, SNX6, MECP2, TAT, SFPQ, STUB1,
TRIP11, TAF7, NFATC2IP, RNF2, PTTG1, MAZ, CREB1, LMO4, ID1, MAP3K11, E2F7, HSF1, TAF11, GNA13, TIMP1, ARID1A, TEAD3, MYH9, IL6ST, HIP1, BMPR1A, SNW1, TEAD4, TBL1X, VEZF1,
HIPK2, MAML1, KHDRBS1, SLC35G6, SRF, TTF1, ATF7, ATF3, ATP2C1, EP300, ZNHIT3, UBTF, SERPINE1, DEAF1, PKN2, ELF2, TRAF2, CCNH, SMARCA4, PFDN5, ELK1, KPNA2, XBP1, SIRT1, IGFBP4,
HDAC2, CHD4, CBX3, HCFC1, BPTF, HES6, STAMBP, APC, OGT, HMGA2, CRK, SOX11, ITSN1, DVL1, IGFBP2, BCOR, NUP62, TSC22D1, TMPO, TTF2, PSEN1, SND1, ATF7IP, MYO6, E2F4,
ERCC3, SCAP, RNF11, PPP1CC, ATN1, PRIM1, ETV6, THRAP3, MAPK8, TGFBR3, PTK2, MXD3, ZNF593, POLR2E, PTPN11

Signature: EmbryonicStemCell_Thomas08_839genes
Supplementary Table 5. Genes annotated as involved in transcription regulation common to both hNCC and hES3/4; CCN  tpm with hNCC count in tag per million (SAGE library total count=50500); HES3  tpm with hES3 count in tag per million (SAGE library total count=205353); HES4  tpm with hES4 count in tag per million (SAGE library total count=209232)
